Pathway: Xenobiotics
Species: Rattus norvegicus
Database: Reactome, Enrichment Map gene sets
Identifier: R-RNO-211981.1
Note: members projected from human orthologs

Genes (24):
- Ahr (aryl hydrocarbon receptor)
- Ahrr (aryl-hydrocarbon receptor repressor)
- Arnt (aryl hydrocarbon receptor nuclear translocator)
- Arnt2 (aryl hydrocarbon receptor nuclear translocator 2)
- Cyp1a1 (cytochrome P450, family 1, subfamily a, polypeptide 1)
- Cyp1a2 (cytochrome P450, family 1, subfamily a, polypeptide 2)
- Cyp2a1 (cytochrome P450, family 2, subfamily a, polypeptide 1)
- Cyp2a2 (cytochrome P450, family 2, subfamily a, polypeptide 2)
- Cyp2a3 (cytochrome P450, family 2, subfamily a, polypeptide 3)
- Cyp2b21 (cytochrome P450, family 2, subfamily b, polypeptide 21)
- Cyp2c6 (cytochrome P450, family 2, subfamily C, polypeptide 6)
- Cyp2c66 (cytochrome P450, family 2, subfamily c, polypeptide 66)
- Cyp2d4 (cytochrome P450, family 2, subfamily d, polypeptide 4)
- Cyp2e1 (cytochrome P450, family 2, subfamily e, polypeptide 1)
- Cyp2f4 (cytochrome P450, family 2, subfamily f, polypeptide 4)
- Cyp2j16 (cytochrome P450, family 2, subfamily j, polypeptide 16)
- Cyp2j3 (cytochrome P450, family 2, subfamily j, polypeptide 3)
- Cyp2s1 (cytochrome P450, family 2, subfamily s, polypeptide 1)
- Cyp2w1 (cytochrome P450, family 2, subfamily w, polypeptide 1)
- Cyp3a18 (cytochrome P450, family 3, subfamily a, polypeptide 18)
- Cyp3a2 (cytochrome P450, family 3, subfamily a, polypeptide 2)
- Cyp3a23-3a1 (cytochrome P450, family 3, subfamily a, polypeptide 23-polypeptide 1)
- Cyp3a62 (cytochrome P450, family 3, subfamily a, polypeptide 62)
- Cyp3a9 (cytochrome P450, family 3, subfamily a, polypeptide 9)
